# walking

Organism: Homo sapiens
Source: Harmonizome dataset GeneRIF Biological Term Annotations
Set type: biological term
Association: gene-biological term associations from literature-supported statements describing functions of genes
Measurement: association by literature curation

Genes (16):
NPPB, TNF, GHRL, LPL, LEP, MYO5A, IL6, ACE, ADM, CAV3, MAPT, LCAT, NPPA, ADIPOQ, RARRES2, IL18
